Cell type: Neural cells, Heart
Species: Homo sapiens
Database: singleCellBase
Subtypes: Neuron-like cell; Neuronal cells
Papers: The ACE2 expression in human heart indicates new potential mechanism of heart injury among patients infected with SARS-CoV-2 | Transcriptional and Cellular Diversity of the Human Heart | Intrinsic Endocardial Defects Contribute to Hypoplastic Left Heart Syndrome
Tissue: Heart

Markers, PMID 32227090 (1):
NRXN1

Markers, PMID 32403949 (5):
CADM2, NRXN1, NRXN3, SCN7A, XKR4

Markers, PMID 32810435 (1):
S100B
